Relations of Homo sapiens CNEP1R1 in MSigDB transcription factor motif sets, through Pathway Commons

CNEP1R1 has its expression controlled by MAZ.